# signal sequence receptor activity

Organism: Danio rerio
Source: Gene Ontology annotations
Aspect: molecular function
Evidence codes: IBA biological aspect of ancestor

Binding to a signal sequence, a short stretch of amino acids found in a protein that acts as a signal for its proper localization in the cell.

Genes annotated directly (1):
- sec61a1b (SEC61 translocon subunit alpha 1b): enables, IBA

Further genes annotated to more specific terms (3):
- kdelr2a (KDEL endoplasmic reticulum protein retention receptor 2a)
- srp54 (signal recognition particle 54)
- kdelr3 (KDEL endoplasmic reticulum protein retention receptor 3)

Identifier: GO:0005048
Parent terms: is a molecular_function
Child terms with annotated genes: endoplasmic reticulum signal sequence receptor activity (1); ER lumen protein retrieval receptor activity (2)
